Amphisome
Homo sapiens, Harmonizome dataset COMPARTMENTS Curated Protein Localization Evidence Scores 2025

An autophagic vacuole formed upon fusion between autophagosomes and endosomes. (Gene Ontology, GO_0044753)

Link: http://amigo.geneontology.org/amigo/term/GO:0044753
Set type: cellular component
Association: protein-cellular component associations by integrating evidence from manual literature curation
Measurement: association by literature curation

Genes (12):
CHMP1B, RNF103-CHMP3, CHMP2A, CHMP2B, CHMP1A, LRRK2, CHMP6, CHMP4C, CHMP4B, CHMP5, CHMP7, SQSTM1
